# Autosomal dominant thrombocytopenia with platelet secretion defect

Organism: Homo sapiens
Source: Orphanet rare diseases and associated genes

A rare isolated constitutional thrombocytopenia characterized by reduced platelet count and defective platelet ATP secretion, resulting in increased bleeding tendency. Clinical manifestations are easy bruising, gum bleeding, menorrhagia, spontaneous epistaxis, spontaneous muscle hematoma, and potential postpartum hemorrhage, among others.

Associated genes (1):
- SLFN14 (schlafen family member 14): disease-causing germline mutation(s), PMID:26280575

Identifier: ORPHA:466806
Parent terms: is a Isolated constitutional thrombocytopenia
